NDUFA2
Homo sapiens, miEAA, NPInter mature

microRNAs (59):
hsa-miR-100-5p hsa-miR-125a-3p hsa-miR-760 hsa-miR-186-3p hsa-miR-3140-3p hsa-miR-520c-3p hsa-miR-302d-3p hsa-miR-302e hsa-miR-302a-3p hsa-miR-3120-3p hsa-miR-484 hsa-miR-545-3p hsa-miR-520a-5p hsa-miR-185-3p hsa-miR-23a-3p hsa-miR-3132 hsa-miR-10a-3p hsa-miR-373-3p hsa-miR-146a-3p hsa-miR-3065-3p hsa-miR-548l hsa-miR-10b-3p hsa-miR-520b-3p hsa-miR-539-5p hsa-miR-4319
hsa-miR-130a-3p hsa-miR-744-3p hsa-miR-125b-5p hsa-miR-410-3p hsa-miR-4458 hsa-miR-1197 hsa-miR-4324 hsa-miR-335-3p hsa-miR-4251 hsa-miR-125b-1-3p hsa-miR-320b hsa-miR-146b-3p hsa-miR-1224-3p hsa-miR-372-3p hsa-miR-125b-2-3p hsa-miR-3155a hsa-miR-302b-3p hsa-miR-466 hsa-miR-101-3p hsa-miR-922 hsa-miR-23b-3p hsa-miR-3143 hsa-miR-4266 hsa-miR-580-3p hsa-miR-320c
hsa-miR-340-5p hsa-miR-520e-3p hsa-miR-323a-3p hsa-miR-320d hsa-miR-4429 hsa-miR-600 hsa-miR-921 hsa-miR-589-3p hsa-miR-520d-5p
